Organism: Mus musculus
Source: MSigDB 2026.2.Mm, Mammalian Phenotype Ontology

Members (25):
- Atp7b (ATPase, copper transporting, beta polypeptide)
- Chd7 (chromodomain helicase DNA binding protein 7)
- Chmp2b (charged multivesicular body protein 2B)
- Doc2a (double C2, alpha)
- Fes (Fes proto-oncogene, tyrosine kinase)
- Fgf2 (fibroblast growth factor 2)
- Gdpd3 (glycerophosphodiester phosphodiesterase domain containing 3)
- Grn (granulin)
- Kcnq2 (potassium voltage-gated channel, subfamily Q, member 2)
- Kptn (kaptin)
- Magee2 (MAGE family member E2)
- Manba (mannosidase, beta A, lysosomal)
- Mapk8ip3 (mitogen-activated protein kinase 8 interacting protein 3)
- Mecp2 (methyl CpG binding protein 2)
- Mvp (major vault protein)
- Rb1 (RB transcriptional corepressor 1)
- Sod2 (superoxide dismutase 2, mitochondrial)
- Taok2 (TAO kinase 2)
- Tardbp (TAR DNA binding protein)
- Tlcd3b (TLC domain containing 3B)
- Trappc9 (trafficking protein particle complex 9)
- Tubb2a (tubulin, beta 2A class IIA)
- Tubb2b (tubulin, beta 2B class IIB)
- Vcp (valosin containing protein)
- Wnt1 (WNT family member 1)

Gene set: MP_ABNORMAL_FRONTAL_LOBE_MORPHOLOGY
any structural anomaly of the anterior part of the cerebral hemisphere
Exact source: MP:0000798
